succinate-CoA ligase complex
Mus musculus, Gene Ontology annotations

A heterodimeric enzyme complex, usually composed of an alpha and beta chain. Functions in the TCA cycle, hydrolyzing succinyl-CoA into succinate and CoA, thereby forming ATP or GTP.

Identifier: GO:0042709
Parent terms: is a tricarboxylic acid cycle heteromeric enzyme complex
Child terms with annotated genes: succinate-CoA ligase complex (ADP-forming) (2); succinate-CoA ligase complex (GDP-forming) (2)
Aspect: cellular component
Evidence codes: IBA biological aspect of ancestor

Genes annotated directly (2):
- Suclg2 (succinate-Coenzyme A ligase, GDP-forming, beta subunit): part of, IBA
- Sucla2 (succinate-Coenzyme A ligase, ADP-forming, beta subunit): part of, IBA

Further genes annotated to more specific terms (1):
Suclg1
